Organism: Homo sapiens
Source: Enrichr library Rummagene transcription factors
Set type: gene sets mined from supplementary tables of open-access papers
Resource: https://rummagene.com/

Genes (31):
SNRNP35, SUPT16H, TTLL12, TMC2, SLC17A7, ZBTB4, ZFYVE1, SMARCA2, TET2, UBP1, THSD7A, SIM2, ZNF217, SLC6A9, TMX3, TOPORS, SLC39A5, SYNJ1, SLC25A31, SPATA16, TCFL5, WWP2, STAG3, UNCX, TRIM2,
SRCAP, TRPS1, WDR7, VWF, TAF6, VCAN

Gene list: PMC9810646-41598 2022 27273 MOESM1 ESM.docx-1-ZNF711 ZNF711
Study: PMC9810646
